Pearson syndrome
Rattus norvegicus, Rat Genome Database disease ontology annotations

A mitochondrial metabolism disease that is characterized by sideroblastic anemia and exocrine pancreas dysfunction.

Identifier: DOID:0060067
Synonyms: Pearson marrow-pancreas syndrome; sideroblastic anemia with marrow cell vacuolization and exocrine pancreatic dysfunction
Parent terms: is a syndrome; is a mitochondrial metabolism disease
Evidence codes: ISO sequence orthology

Genes annotated directly (1):
- Acadvl (acyl-CoA dehydrogenase, very long chain): ISO from ClinVar PMID:11349232
